# developmental and epileptic encephalopathy 89

Organism: Drosophila melanogaster
Source: Alliance of Genome Resources disease annotations
Evidence codes: IEA electronic annotation

A developmental and epileptic encephalopathy characterized by onset in the first days or months of life of seizures, profound global developmental delay with impaired intellectual development, absent speech, axial hypotonia, and spastic quadriparesis that has material basis in homozygous or compound heterozygous mutation in the GAD1 gene on chromosome 2q31.1.

Associated genes (1):
- Gad1 (Glutamic acid decarboxylase 1): implicated via orthology, IEA based on GAD1 (Hsa)

Identifier: DOID:0112223
Synonyms: DEE89; early infantile epileptic encephalopathy 89
Parent terms: is a early infantile epileptic encephalopathy; is a autosomal recessive disease; is a developmental and epileptic encephalopathy
